# acid-sensing ion channel activity (GO:0044736)

Organism: Homo sapiens
Source: miEAA, GO Annotations indirect mature

microRNAs (1):
hsa-let-7b-5p
